retinal cone cell differentiation
Rattus norvegicus, Gene Ontology annotations

The process in which a relatively unspecialized cell acquires the specialized features of a retinal cone cell.

Identifier: GO:0042670
Parent terms: is a camera-type eye photoreceptor cell differentiation
Child terms with annotated genes: retinal cone cell development (17)
Aspect: biological process
Evidence codes: IEA electronic annotation; ISO sequence orthology

Genes annotated directly (3):
- Bbs10 (Bardet-Biedl syndrome 10): acts upstream of or within, ISO
- Gnat1 (G protein subunit alpha transducin 1): acts upstream of or within, ISO | involved in, IEA
- Gnat2 (G protein subunit alpha transducin 2): acts upstream of or within, ISO | involved in, IEA

Further genes annotated to more specific terms (16):
- Rp1 (RP1, axonemal microtubule associated)
- Mir183 (microRNA 183)
- Thy1 (Thy-1 cell surface antigen)
- Cabp4 (calcium binding protein 4)
- Mir124-3 (microRNA 124-3)
- Mir124-1 (microRNA 124-1)
- Mir182 (microRNA 182)
- Mir96 (microRNA 96)
- Pde6c (phosphodiesterase 6C)
- Cnga3 (cyclic nucleotide gated channel subunit alpha 3)
- Ahi1 (Abelson helper integration site 1)
- Rorb (RAR-related orphan receptor B)
- Mir124-2 (microRNA 124-2)
- Dio3 (iodothyronine deiodinase 3)
- Crb2 (crumbs cell polarity complex component 2)
- Hcn1 (hyperpolarization-activated cyclic nucleotide-gated potassium channel 1)
